# AM-2099

Organism: Homo sapiens
Source: Probes & Drugs

Targets (7):
- SCN1A (sodium voltage-gated channel alpha subunit 1): biochemical pActivity 5.14; cellular pActivity 5.14
- SCN2A (sodium voltage-gated channel alpha subunit 2): biochemical pActivity 5.68; cellular pActivity 5.68
- SCN3A (sodium voltage-gated channel alpha subunit 3): biochemical pActivity 4.68; cellular pActivity 4.68
- SCN4A (sodium voltage-gated channel alpha subunit 4): biochemical pActivity 4.77; cellular pActivity 4.77
- SCN5A (sodium voltage-gated channel alpha subunit 5): biochemical pActivity 4.8; cellular pActivity 4.8
- SCN8A (sodium voltage-gated channel alpha subunit 8): biochemical pActivity 5.43; cellular pActivity 5.43
- SCN9A (sodium voltage-gated channel alpha subunit 9): biochemical pActivity 6.8; cellular pActivity 6.8
